# negative regulation of extracellular matrix constituent secretion

Organism: Macaca mulatta
Source: Gene Ontology annotations
Aspect: biological process
Evidence codes: IEA electronic annotation

Any process that decreases the rate, frequency, or extent the controlled release of molecules that form the extracellular matrix, including carbohydrates and glycoproteins by a cell or a group of cells.

Genes annotated directly (3):
- TNFRSF1A (TNF receptor superfamily member 1A): involved in, IEA
- NOTCH1 (notch receptor 1): involved in, IEA
- ADTRP (androgen dependent TFPI regulating protein): involved in, IEA

Identifier: GO:0003332
Parent terms: is a regulation of extracellular matrix constituent secretion; is a negative regulation of extracellular matrix organization; is a negative regulation of secretion by cell
Regulates: negatively regulates extracellular matrix constituent secretion
